# MP_ABNORMAL_THREONINE_LEVEL

Organism: Mus musculus
Source: MSigDB 2026.2.Mm, Mammalian Phenotype Ontology

anomaly in the amount of threonine (2-amino-3-hydroxybutyric acid), a polar, uncharged, essential amino acid found in peptide linkage in proteins

Members (5):
- Clcn5 (chloride channel, voltage-sensitive 5)
- Pdxp (pyridoxal (pyridoxine, vitamin B6) phosphatase)
- Slc38a3 (solute carrier family 38, member 3)
- Slc6a19 (solute carrier family 6 (neurotransmitter transporter), member 19)
- Tdo2 (tryptophan 2,3-dioxygenase)

Exact source: MP:0030699
